Organism: Mus musculus
Source: MSigDB 2026.2.Mm, Mammalian Phenotype Ontology

Members (65):
- Foxd3 (forkhead box D3)
- Nsd1 (nuclear receptor-binding SET-domain protein 1)
- Ext2 (exostosin glycosyltransferase 2)
- Cripto (cripto, EGF-CFC family member)
- Nfe2l1 (nuclear factor, erythroid derived 2,-like 1)
- Xrcc1 (X-ray repair complementing 1)
- Metap2 (methionine aminopeptidase 2)
- Pknox1 (Pbx/knotted 1 homeobox)
- Rad51 (RAD51 recombinase)
- Mesp1 (mesoderm posterior 1)
- Ubiad1 (UbiA prenyltransferase domain containing 1)
- Eif4g2 (eukaryotic translation initiation factor 4, gamma 2)
- Ext1 (exostosin glycosyltransferase 1)
- Exosc1 (exosome component 1)
- Trim59 (tripartite motif-containing 59)
- Tjp2 (tight junction protein 2)
- Nf2 (neurofibromin 2)
- Arid1a (AT-rich interaction domain 1A)
- Mesp2 (mesoderm posterior 2)
- Tsg101 (tumor susceptibility gene 101)
- Acvr1b (activin A receptor, type 1B)
- Eomes (eomesodermin)
- Bptf (bromodomain PHD finger transcription factor)
- Slc31a1 (solute carrier family 31, member 1)
- Ecsit (ECSIT signalling integrator)
- Armc5 (armadillo repeat containing 5)
- Bmpr2 (bone morphogenetic protein receptor type 2)
- Mtch2 (mitochondrial carrier 2)
- Smad4 (SMAD family member 4)
- Rac1 (Rac family small GTPase 1)
- Gdf3 (growth differentiation factor 3)
- Wls (wntless WNT ligand secretion mediator)
- Pofut2 (protein O-fucosyltransferase 2)
- Myl1 (myosin, light polypeptide 1)
- Elf5 (E74-like factor 5)
- Adamts9 (ADAM metallopeptidase with thrombospondin type 1 motif 9)
- Hnf4a (hepatic nuclear factor 4, alpha)
- Smad2 (SMAD family member 2)
- Foxa2 (forkhead box A2)
- Prickle1 (prickle planar cell polarity protein 1)
- Arc (activity regulated cytoskeletal-associated protein)
- Amn (amnionless)
- Macf1 (microtubule-actin crosslinking factor 1)
- Tfap2c (transcription factor AP-2, gamma)
- Wnt3 (WNT family member 3)
- Gclc (glutamate-cysteine ligase, catalytic subunit)
- Cops3 (COP9 signalosome subunit 3)
- Fgf8 (fibroblast growth factor 8)
- Chd8 (chromodomain helicase DNA binding protein 8)
- Gnpnat1 (glucosamine-phosphate N-acetyltransferase 1)
- Bmp5 (bone morphogenetic protein 5)
- Tenm4 (teneurin transmembrane protein 4)
- Acvr1 (activin A receptor, type 1)
- Ppp2ca (protein phosphatase 2 (formerly 2A), catalytic subunit, alpha isoform)
- Chrd (chordin)
- Ppp1r8 (protein phosphatase 1, regulatory subunit 8)
- Trim28 (tripartite motif-containing 28)
- Brca1 (breast cancer 1, early onset)
- Stat3 (signal transducer and activator of transcription 3)
- Dhx9 (DExH-box helicase 9)
- Srf (serum response factor)
- Bmpr1a (bone morphogenetic protein receptor, type 1A)
- Pik3c3 (phosphatidylinositol 3-kinase catalytic subunit type 3)
- Mesd (mesoderm development LRP chaperone)
- Ctnnb1 (catenin beta 1)

Gene set: MP_ABSENT_MESODERM
absence of the middle of the three primary germ layers of the embryo (the others being ectoderm and endoderm) during gastrulation; mesoderm is the origin of connective tissues, myoblasts, blood, the cardiovascular and lymphatic systems, most of the urogenital system, and the lining of the pericardial, pleural, and peritoneal cavities
Exact source: MP:0001683
